# Glycolysis I

Organism: Mus musculus
Source: SMPDB, Enrichment Map gene sets
Note: members projected from human orthologs

Genes (4):
- Pkm (pyruvate kinase, muscle)
- Gpi1 (glucose-6-phosphate isomerase 1)
- Tpi1 (triosephosphate isomerase 1)
- Pfkp (phosphofructokinase, platelet)

Identifier: SMP0002312
